Organism: Homo sapiens
Source: HGNC gene groups

Grouped by structure (208):
METTL8, DOT1L, LCMT2, TGS1, TMT1A, HEMK2, METTL6, CIAPIN1, TFB1M, METTL21A, TFB2M, TRMT10C, TRMT44, KMT2B, NSUN6, PRDM7, PCMTD2, SETD5, SETD7, TYW2, PRDM15, SETD1B, KMT2C, ZNF408, SRM,
CSKMT, COMT, METTL26, ICMT, TRMT11, METTL1, FBLL1, TRMT5, MRM3, GSTCD, MGMT, PRDM9, ASMTL, SUV39H1, MTR, TOMT, CAMKMT, ELP3, PRDM14, TRMT2A, PRDM1, METTL17, RNMT, PRDM12, THUMPD2,
EEF2KMT, METTL3, RSAD1, KMT2E, ZFPM1, PRMT5, SETD4, METTL21C, SMYD2, BHMT, SETD2, NDUFAF5, SMYD1, MRM2, COMTD1, SETDB1, TRMO, NTMT1, RSAD2, METTL13, METTL23, PRDM6, CARNMT1, ETFBKMT, PRMT1,
TYW1, PRMT6, SETD1A, BUD23, SAMTOR, METTL14, CARM1, DNMT3L, NDUFAF7, BCDIN3D, ASMT, PRMT8, NSUN2, PCMT1, TRMT2B, TRMT1, HENMT1, PRMT2, VCPKMT, LIAS, EMG1, ALKBH8, TPMT, TRMT61B, SMS,
DPH5, COQ3, PRMT9, ANTKMT, SMYD3, DNMT1, PRDM13, METTL15, PRDM4, SPOUT1, EHMT1, METTL2B, METTL16, ZFPM2, PRDM2, METTL4, DIMT1, EZH1, SMYD4, METTL25, PRDM16, CMTR2, METTL2A, HEMK1, COQ5,
GAMT, SMYD5, CMTR1, TRMT10B, SETD9, SUV39H2, NSUN4, METTL27, CDKAL1, LCMT1, PRDM11, BHMT2, PNMT, SETDB2, NOP2, TRMT13, TYW3, NSUN7, TRDMT1, KMT2A, FASN, PRMT3, NSUN5, PRDM8, INMT,
EEF1AKMT4, TARBP1, NSD3, MEPCE, METTL25B, AMT, NSD2, KMT5C, ASH1L, FBL, TRMT9B, EEF1AKMT1, THUMPD3, ATPSCKMT, HNMT, SETD6, SETD3, METTL18, MRM1, FTSJ3, TRMT1L, PRMT7, NTMT2, DNMT3B, NSUN3,
NRM, TRMT10A, METTL22, NNMT, METTL5, PCMTD1, AS3MT, ZCCHC4, MECOM, GNMT, PRDM10, SETMAR, CDK5RAP1, EHMT2, TMT1B, MOCS1, KMT5B, PRDM5, EZH2, EEF1AKMT2, PEMT, PCIF1, METTL9, NSD1, TYW1B,
FTSJ1, EEF1AKMT3, KMT2D, METTL24, KMT5A, TRMT61A, DNMT3A, RRP8

Grouped by substrate (186):
ALKBH8, AMT, ANTKMT, AS3MT, ASH1L, ASMT, ASMTL, ATPSCKMT, BCDIN3D, BHMT, BHMT2, BUD23, CAMKMT, CARM1, CARNMT1, CDK5RAP1, CDKAL1, CMTR1, CMTR2, COMT, COMTD1, COQ3, COQ5, CSKMT, DIMT1,
DNMT1, DNMT3A, DNMT3B, DNMT3L, DOT1L, DPH5, EEF1AKMT1, EEF1AKMT2, EEF1AKMT3, EEF1AKMT4, EEF2KMT, EHMT1, EHMT2, EMG1, ETFBKMT, EZH1, EZH2, FBL, FBLL1, FTSJ1, FTSJ3, GAMT, GNMT, HEMK1, HEMK2,
HENMT1, HNMT, ICMT, INMT, KMT2A, KMT2B, KMT2C, KMT2D, KMT2E, KMT5A, KMT5B, KMT5C, LCMT1, LCMT2, MECOM, MEPCE, METTL1, METTL13, METTL14, METTL15, METTL16, METTL18, METTL21A, METTL21C, METTL22,
METTL23, METTL2A, METTL2B, METTL3, METTL4, METTL5, METTL6, METTL8, METTL9, MGMT, MRM1, MRM2, MRM3, MTR, NDUFAF7, NNMT, NOP2, NSD1, NSD2, NSD3, NSUN2, NSUN3, NSUN4, NSUN5, NSUN6,
NSUN7, NTMT1, NTMT2, PCIF1, PCMT1, PCMTD1, PCMTD2, PEMT, PNMT, PRDM1, PRDM10, PRDM11, PRDM12, PRDM13, PRDM14, PRDM15, PRDM16, PRDM2, PRDM4, PRDM5, PRDM6, PRDM7, PRDM8, PRDM9, PRMT1,
PRMT2, PRMT3, PRMT5, PRMT6, PRMT7, PRMT8, PRMT9, RNMT, RRP8, SETD1A, SETD1B, SETD2, SETD3, SETD4, SETD5, SETD6, SETD7, SETD9, SETDB1, SETDB2, SETMAR, SMYD1, SMYD2, SMYD3, SMYD4,
SMYD5, SPOUT1, SUV39H1, SUV39H2, TARBP1, TFB1M, TFB2M, TGS1, THUMPD2, THUMPD3, TMT1A, TMT1B, TOMT, TPMT, TRDMT1, TRMO, TRMT1, TRMT10A, TRMT10B, TRMT10C, TRMT11, TRMT13, TRMT1L, TRMT2A, TRMT2B,
TRMT44, TRMT5, TRMT61A, TRMT61B, TRMT9B, TYW3, VCPKMT, ZCCHC4, ZFPM1, ZFPM2, ZNF408

Gene group: Methyltransferase families
Please note, there are overlaps between the methyltransferase 'sorted by structure' and 'sorted by function' groupings. All methyltransferase group members are represented in the structural hierarchy.
Identifier: HGNC group 1398
Child terms with annotated genes: Methyltransferase families grouped by structure (208); Methyltransferase families grouped by substrate (186)
